Organism: Homo sapiens
Source: Rat Genome Database disease ontology annotations
Evidence codes: IAGP association of genotype and phenotype

Genes annotated directly (1):
- WDR19 (WD repeat domain 19): IAGP from ClinVar; IAGP from OMIM; IAGP from ClinVar PMID:16199547; 3 more

Disease: spermatogenic failure 72
A spermatogenic failure characterized by multiple morphologic abnormalities of the sperm flagella, resulting in lack of sperm motility, that has material basis in homozygous mutation in the WDR19 gene on chromosome 4p14.
Identifier: DOID:0070571
Synonyms: SPGF72
Parent terms: is a autosomal recessive disease; is a spermatogenic failure
